Gene set: kinetochore
Organism: Homo sapiens
Source: Harmonizome dataset COMPARTMENTS Curated Protein Localization Evidence Scores
Set type: cellular component
Association: protein-cellular component associations by integrating evidence from manual literature curation
Measurement: association by literature curation
A multisubunit complex that is located at the centromeric region of DNA and provides an attachment point for the spindle microtubules. (Gene Ontology, GO_0000776)

Genes (109):
- SS18L1 (SS18L1 subunit of BAF chromatin remodeling complex)
- CENPF (centromere protein F)
- CENPE (centromere protein E)
- CENPW (centromere protein W)
- CENPV (centromere protein V)
- CENPU (centromere protein U)
- CENPT (centromere protein T)
- SPAG5 (sperm associated antigen 5)
- ITGB3BP (integrin subunit beta 3 binding protein)
- KIF2C (kinesin family member 2C)
- CENPH (centromere protein H)
- CENPI (centromere protein I)
- CENPK (centromere protein K)
- PSEN2 (presenilin 2)
- PSEN1 (presenilin 1)
- CLASP2 (cytoplasmic linker associated protein 2)
- CLASP1 (cytoplasmic linker associated protein 1)
- XPO1 (exportin 1)
- TPR (translocated promoter region, nuclear basket protein)
- CENPO (centromere protein O)
- CENPN (centromere protein N)
- CENPM (centromere protein M)
- PLK1 (polo like kinase 1)
- SMC1A (structural maintenance of chromosomes 1A)
- CENPS (centromere protein S)
- CLIP1 (CAP-Gly domain containing linker protein 1)
- CENPC (centromere protein C)
- CENPA (centromere protein A)
- PPP1CC (protein phosphatase 1 catalytic subunit gamma)
- SPC25 (SPC25 component of NDC80 kinetochore complex)
- SPC24 (SPC24 component of NDC80 kinetochore complex)
- HJURP (Holliday junction recognition protein)
- NDC80 (NDC80 kinetochore complex component)
- NTRK1 (neurotrophic receptor tyrosine kinase 1)
- STRA13
- ZNF207 (zinc finger protein 207)
- MAD1L1 (mitotic arrest deficient 1 like 1)
- SGO1 (shugoshin 1)
- ZWILCH (zwilch kinetochore protein)
- BUB1B (BUB1 mitotic checkpoint serine/threonine kinase B)
- KNSTRN (kinetochore localized astrin (SPAG5) binding protein)
- PMF1 (polyamine modulated factor 1)
- BIRC5 (baculoviral IAP repeat containing 5)
- MTBP (MDM2 binding protein)
- CHAMP1 (chromosome alignment maintaining phosphoprotein 1)
- NUP37 (nucleoporin 37)
- PPP1R12A (protein phosphatase 1 regulatory subunit 12A)
- NDEL1 (nudE neurodevelopment protein 1 like 1)
- KNTC1 (kinetochore associated 1)
- MAD2L1 (mitotic arrest deficient 2 like 1)
- DYNLL1 (dynein light chain LC8-type 1)
- SKA2 (spindle and kinetochore associated complex subunit 2)
- PINX1 (PIN2 (TERF1) interacting telomerase inhibitor 1)
- BUB1 (BUB1 mitotic checkpoint serine/threonine kinase)
- BUB3 (BUB3 mitotic checkpoint protein)
- MAD2L1P1 (mitotic arrest deficient 2 like 1 pseudogene 1)
- KNL1 (kinetochore scaffold 1)
- DCTN1 (dynactin subunit 1)
- DCTN2 (dynactin subunit 2)
- DYNC1I1 (dynein cytoplasmic 1 intermediate chain 1)
- SKA1 (spindle and kinetochore associated complex subunit 1)
- SKA3 (spindle and kinetochore associated complex subunit 3)
- ZW10 (zw10 kinetochore protein)
- NUP107 (nucleoporin 107)
- SPDL1 (spindle apparatus coiled-coil protein 1)
- NDE1 (nudE neurodevelopment protein 1)
- DYNLT3 (dynein light chain Tctex-type 3)
- AHCTF1 (AT-hook containing transcription factor 1)
- SEH1L (SEH1 like nucleoporin)
- INCENP (inner centromere protein)
- NEK2 (NIMA related kinase 2)
- NUP85 (nucleoporin 85)
- NUP133 (nucleoporin 133)
- NUP43 (nucleoporin 43)
- CSNK1A1 (casein kinase 1 alpha 1)
- DYNC1LI1 (dynein cytoplasmic 1 light intermediate chain 1)
- PAFAH1B1 (platelet activating factor acetylhydrolase 1b regulatory subunit 1)
- NUF2 (NUF2 component of NDC80 kinetochore complex)
- ZWINT (ZW10 interacting kinetochore protein)
- APC (APC regulator of Wnt signaling pathway)
- ERCC6L (ERCC excision repair 6 like DNA helicase)
- NSL1 (NSL1 component of MIS12 kinetochore complex)
- TP53BP1 (tumor protein p53 binding protein 1)
- MIS12 (MIS12 kinetochore complex component)
- DSN1 (DSN1 component of MIS12 kinetochore complex)
- SUMO3 (small ubiquitin like modifier 3)
- SUGT1 (SGT1 assembly cochaperone of MIS12 kinetochore complex)
- KIF22 (kinesin family member 22)
- CCNB1 (cyclin B1)
- TEX14 (testis expressed 14, intercellular bridge forming factor)
- BOD1 (biorientation of chromosomes in cell division 1)
- KIF2B (kinesin family member 2B)
- DCTN3 (dynactin subunit 3)
- DCTN6 (dynactin subunit 6)
- RANGAP1 (Ran GTPase activating protein 1)
- DCTN5 (dynactin subunit 5)
- SEPTIN7 (septin 7)
- SEPTIN6 (septin 6)
- SEPTIN2 (septin 2)
- NUDCD2 (NudC domain containing 2)
- SGO2 (shugoshin 2)
- CREBBP (CREB binding lysine acetyltransferase)
- CBX5 (chromobox 5)
- ORC2 (origin recognition complex subunit 2)
- PBRM1 (polybromo 1)
- KAT8 (lysine acetyltransferase 8)
- KAT2B (lysine acetyltransferase 2B)
- REC8 (REC8 meiotic cohesin complex component)
- SIN3A (SIN3 transcription regulator family member A)
